citrate metabolic process
Canis lupus familiaris, Gene Ontology annotations

The chemical reactions and pathways involving citrate, 2-hydroxy-1,2,3-propanetricarboxylate. Citrate is widely distributed in nature and is an important intermediate in the TCA cycle and the glyoxylate cycle.

Identifier: GO:0006101
Synonyms: citrate metabolism
Parent terms: is a tricarboxylic acid metabolic process
Aspect: biological process
Evidence codes: IBA biological aspect of ancestor; IEA electronic annotation

Genes annotated directly (3):
- ACLY (ATP citrate lyase): involved in, IEA
- ACO1 (aconitase 1): involved in, IBA; IEA
- CS (citrate synthase): involved in, IEA
